# positive regulation of defense response (GO:0031349)

Organism: Caenorhabditis elegans
Source: WormEnrichr library GO Biological Process AutoRIF Predicted zscore
Set type: genes predicted for the term from their co-expression with genes already linked to it

Genes (200):
aakg-1, aat-3, aat-5, abts-3, aex-3, akap-1, atg-9, atln-2, B0198.3, bam-2, bug-1, C14A11.2, C14A4.12, C24A8.6, C33E10.4, C46H11.10, camt-1, ccch-1, cdh-1, cebp-1, ckk-1, ckr-2, clip-1, crh-1, daf-19,
daf-4, daf-5, dip-2, dlk-1, dmd-6, dmsr-1, dpy-21, dyc-1, dyn-1, egl-10, egl-19, egl-2, egl-30, egl-4, egl-44, egl-8, exc-7, F07C6.4, F21D12.3, F26F12.3, F28C1.3, F28E10.1, F32B5.6, F32B5.7, F46G10.2,
F53C3.5, F54C8.6, F58D5.5, feh-1, fln-2, fmil-1, fnip-2, frm-1, frm-7, gbb-1, gcy-22, gfrl-1, gpb-1, gpcp-1, H10E21.5, hda-4, hif-1, hlh-11, hlh-30, ilcr-1, ist-1, jac-1, jph-1, K02A6.3, K05F1.6,
K09F5.6, K10C3.4, kin-1, kin-29, kpc-1, lec-3, let-526, let-756, lev-10, lin-14, lin-17, lin-59, lpr-2, M02E1.1, mca-3, mdl-1, mdt-15, mef-2, mgl-2, mig-38, miz-1, mml-1, mnk-1, mpz-1, myrf-2,
ncr-1, nep-11, nep-26, nfki-1, nhl-2, nhr-1, nhr-120, nhr-19, nhr-3, nhr-45, nhr-88, nkb-1, nlg-1, nrx-1, olrn-1, pac-1, par-1, pde-4, pde-6, pef-1, pitp-1, pkc-1, plc-1, plx-1, plx-2,
pqn-62, ptl-1, ptp-1, ptp-3, qui-1, R02F2.1, R04E5.8, R05G6.10, R06C1.6, rbc-1, rbf-1, rgs-6, rpi-2, saeg-1, scd-1, sea-2, sem-4, shn-1, sipa-1, slo-1, sma-9, spsb-1, spv-1, srr-4, sta-2,
sup-37, syx-2, T01D3.3, T04C9.1, T12A7.2, T13H5.1, T28B11.1, tax-6, toe-4, tps-1, trk-1, tub-2, twk-2, unc-10, unc-103, unc-13, unc-14, unc-16, unc-2, unc-26, unc-33, unc-34, unc-36, unc-44, unc-49,
unc-51, unc-53, unc-7, unc-70, unc-73, unc-79, unc-80, unc-9, unk-1, vhp-1, W03G11.4, W06H8.6, wdfy-3, xbx-5, Y105C5A.15, Y39G10AR.11, Y43F8C.3, Y54G2A.11, Y54G2A.26, Y57G11C.18, Y71G10AR.4, Y97E10AR.1, zfh-2, zfp-1, zoo-1
